# Absent middle phalanx of 3rd finger

Organism: Homo sapiens
Source: Human Phenotype Ontology gene annotations

Absence of the middle phalanx of the middle (3rd) finger.

Genes with this phenotype in their diseases (1):
- NSDHL (NAD(P) dependent 3-beta-hydroxysteroid dehydrogenase NSDHL): CHILD syndrome (OMIM:308050, 1/1)

Identifier: HP:0009438
Synonyms: Absent middle bone of middle finger; Absent middle phalanx of middle finger; Aplasia of the middle phalanx of the 3rd finger
Parent terms: is a Aplasia/Hypoplasia of the middle phalanx of the 3rd finger; is a Aplasia of the 3rd finger; is a Aplasia of the middle phalanx of the hand
